# ST8SIA4

Organism: Homo sapiens
Source: Harmonizome dataset Pathway Commons Protein-Protein Interactions
Set type: interacting protein
Association: protein-protein associations from low-throughput or high-throughput protein-protein interaction data
Measurement: association by data aggregation

ST8 alpha-N-acetyl-neuraminide alpha-2,8-sialyltransferase 4. The protein encoded by this gene catalyzes the polycondensation of alpha-2,8-linked sialic acid required for the synthesis of polysialic acid, a modulator of the adhesive properties of neural cell adhesion molecule (NCAM1). The encoded protein, which is a member of glycosyltransferase family 29, is a type II membrane protein that may be present in the Golgi apparatus. Two transcript variants encoding different isoforms have been found for this gene. [provided by RefSeq, Jul 2008] (NCBI Entrez Gene Database, 7903)

Genes (2):
NCAM1, TAF1

Link: http://www.ncbi.nlm.nih.gov/gene/7903
